# pyrimidine ribonucleoside triphosphate biosynthetic process

Organism: Homo sapiens
Source: Harmonizome dataset GO Biological Process Annotations
Set type: biological process
Association: gene-biological process associations from curated gene annotations
Measurement: association by literature curation

The chemical reactions and pathways resulting in the formation of pyrimidine ribonucleoside triphosphate, a compound consisting of a pyrimidine base linked to a ribose sugar esterified with triphosphate on the sugar. (Gene Ontology, GO_0009209)

Genes (15):
- UCKL1 (uridine-cytidine kinase 1 like 1)
- NME1 (NME/NM23 nucleoside diphosphate kinase 1)
- CAD (carbamoyl-phosphate synthetase 2, aspartate transcarbamylase, and dihydroorotase)
- NME7 (NME/NM23 family member 7)
- UCK1 (uridine-cytidine kinase 1)
- CTPS1 (CTP synthase 1)
- UCK2 (uridine-cytidine kinase 2)
- CTPS2 (CTP synthase 2)
- NME8 (NME/NM23 family member 8)
- NME6 (NME/NM23 nucleoside diphosphate kinase 6)
- NME3 (NME/NM23 nucleoside diphosphate kinase 3)
- NME9 (NME/NM23 family member 9)
- NME4 (NME/NM23 nucleoside diphosphate kinase 4)
- NME5 (NME/NM23 family member 5)
- RP2 (RP2 activator of ARL3 GTPase)

Link: http://amigo.geneontology.org/amigo/term/GO:0009209
